GOBP_PHYSIOLOGICAL_CARDIAC_MUSCLE_HYPERTROPHY
Homo sapiens, MSigDB 2026.2.Hs, GO biological process

physiological cardiac muscle hypertrophy

Exact source: GO:0003301

Members (27):
AKAP6, CAV3, CTDP1, EDN1, FOXP1, G6PD, GATA4, GSK3A, IGF1, MEIS1, MIR195, MIR199A1, MIR199B, MIR19A, MIR19B1, MIR208A, MIR23A, MIR24-1, NPPA, PAK1, PDLIM5, PPARA, RGS2, RGS4, SORBS2,
TOMM70, YY1
